Compound: TRANYLCYPROMINE
Species: Homo sapiens
Database: Probes & Drugs

Targets (16):
- ADRA1A (adrenoceptor alpha 1A): biochemical pActivity 5.79
- BLM (BLM RecQ like helicase): biochemical pActivity 4.6
- CYP2A6 (cytochrome P450 family 2 subfamily A member 6): biochemical pActivity 6.56
- CYP2B6 (cytochrome P450 family 2 subfamily B member 6): biochemical pActivity 5.16
- CYP2C19 (cytochrome P450 family 2 subfamily C member 19): biochemical pActivity 5.3
- FTL (ferritin light chain): biochemical pActivity 4.3
- HTR1A (5-hydroxytryptamine receptor 1A): biochemical pActivity 5.22
- KDM1A (lysine demethylase 1A): inhibitor; covalent; biochemical pActivity 4.4; cellular pActivity 4.65
- LMNA (lamin A/C): biochemical pActivity 4.45
- MAOA (monoamine oxidase A): inhibitor; biochemical pActivity 4.7; cellular pActivity 4.94
- MAOB (monoamine oxidase B): inhibitor; biochemical pActivity 4.72; cellular pActivity 5.16
- PMP22 (peripheral myelin protein 22): biochemical pActivity 4.67
- PTGIS (prostaglandin I2 synthase): inhibitor
- REP: biochemical pActivity 5.06
- SLC6A2 (solute carrier family 6 member 2): biochemical pActivity 5.23
- SLC6A3 (solute carrier family 6 member 3): biochemical pActivity 5.29
